Organism: Homo sapiens
Source: GTRD 20.06 (part 11 of 12)
Method: at least one ChIP-seq meta-cluster of the factor in the promoter, -1000 to +100 bp from the transcription start site

Bound genes, continued:
RNASE4 RNASE6 RNASE7 RNASE8 RNASEH1 RNASEH1-DT RNASEH1P2 RNASEH2A RNASEH2B RNASEH2C RNASEK RNASEK-C17orf49 RNASEL RNASET2 RND1 RND2 RND3 RNF10 RNF103 RNF103-CHMP3 RNF11 RNF111 RNF112 RNF113A RNF113B
RNF114 RNF115 RNF121 RNF122 RNF123 RNF125 RNF126 RNF126P1 RNF128 RNF13 RNF130 RNF135 RNF138 RNF139 RNF139-DT RNF14 RNF141 RNF144A RNF144B RNF145 RNF146 RNF149 RNF14P2 RNF14P3 RNF150
RNF151 RNF152 RNF157 RNF157-AS1 RNF166 RNF167 RNF168 RNF169 RNF17 RNF170 RNF175 RNF180 RNF181 RNF182 RNF183 RNF185 RNF186 RNF187 RNF19A RNF19B RNF2 RNF20 RNF207 RNF208 RNF212
RNF212B RNF213 RNF213-AS1 RNF214 RNF215 RNF216 RNF216P1 RNF217 RNF217-AS1 RNF220 RNF222 RNF223 RNF224 RNF225 RNF227 RNF24 RNF25 RNF26 RNF31 RNF32 RNF32-DT RNF34 RNF38 RNF39 RNF4
RNF40 RNF41 RNF43 RNF44 RNF5 RNF6 RNF7 RNF8 RNFT1 RNFT1-DT RNFT2 RNGTT RNH1 RNLS RNMT RNPC3 RNPC3-DT RNPEP RNPEPL1 RNPS1 RNU1-1 RNU1-103P RNU1-104P RNU1-108P RNU1-114P
RNU1-123P RNU1-125P RNU1-132P RNU1-142P RNU1-151P RNU1-153P RNU1-155P RNU1-19P RNU1-2 RNU1-20P RNU1-22P RNU1-31P RNU1-32P RNU1-38P RNU1-47P RNU1-58P RNU1-5P RNU1-62P RNU1-6P RNU1-75P RNU1-76P RNU1-77P RNU1-80P RNU1-84P RNU1-91P
RNU11 RNU11-6P RNU12 RNU2-11P RNU2-17P RNU2-2 RNU2-24P RNU2-25P RNU2-32P RNU2-35P RNU2-36P RNU2-37P RNU2-4P RNU2-50P RNU2-51P RNU2-56P RNU2-5P RNU2-61P RNU2-63P RNU2-6P RNU2-70P RNU2-8P RNU4-1 RNU4-11P RNU4-12P
RNU4-17P RNU4-2 RNU4-27P RNU4-31P RNU4-50P RNU4-63P RNU4-68P RNU4-74P RNU4-75P RNU4-77P RNU4-82P RNU4-83P RNU4-86P RNU4-90P RNU4-91P RNU4-9P RNU4ATAC RNU4ATAC11P RNU4ATAC16P RNU4ATAC5P RNU5A-1 RNU5A-3P RNU5A-8P RNU5B-1 RNU5D-1
RNU5E-1 RNU5E-4P RNU5E-6P RNU5F-1 RNU5F-2P RNU5F-7P RNU5F-8P RNU6-1 RNU6-1006P RNU6-1008P RNU6-1013P RNU6-1016P RNU6-1028P RNU6-1031P RNU6-1034P RNU6-1038P RNU6-1039P RNU6-103P RNU6-1047P RNU6-104P RNU6-1055P RNU6-1069P RNU6-1082P RNU6-1084P RNU6-1087P
RNU6-1092P RNU6-1095P RNU6-1099P RNU6-1105P RNU6-1106P RNU6-1110P RNU6-1120P RNU6-112P RNU6-1136P RNU6-1137P RNU6-1141P RNU6-1144P RNU6-1148P RNU6-1149P RNU6-1158P RNU6-1160P RNU6-1167P RNU6-116P RNU6-1187P RNU6-1188P RNU6-118P RNU6-1190P RNU6-1197P RNU6-1201P RNU6-1205P
RNU6-1213P RNU6-1214P RNU6-1215P RNU6-1216P RNU6-122P RNU6-1231P RNU6-1233P RNU6-1236P RNU6-1238P RNU6-1245P RNU6-1247P RNU6-1251P RNU6-1257P RNU6-1260P RNU6-1261P RNU6-1262P RNU6-1267P RNU6-1276P RNU6-1277P RNU6-1283P RNU6-1288P RNU6-129P RNU6-1300P RNU6-1306P RNU6-1309P
RNU6-1313P RNU6-1318P RNU6-132P RNU6-1338P RNU6-135P RNU6-141P RNU6-144P RNU6-148P RNU6-158P RNU6-159P RNU6-163P RNU6-169P RNU6-170P RNU6-174P RNU6-176P RNU6-180P RNU6-181P RNU6-182P RNU6-194P RNU6-195P RNU6-197P RNU6-199P RNU6-2 RNU6-201P RNU6-220P
RNU6-230P RNU6-237P RNU6-246P RNU6-24P RNU6-260P RNU6-268P RNU6-269P RNU6-277P RNU6-279P RNU6-27P RNU6-283P RNU6-287P RNU6-289P RNU6-293P RNU6-295P RNU6-308P RNU6-315P RNU6-316P RNU6-31P RNU6-322P RNU6-327P RNU6-338P RNU6-339P RNU6-346P RNU6-348P
RNU6-349P RNU6-351P RNU6-358P RNU6-361P RNU6-362P RNU6-364P RNU6-370P RNU6-371P RNU6-378P RNU6-379P RNU6-37P RNU6-380P RNU6-389P RNU6-394P RNU6-401P RNU6-403P RNU6-422P RNU6-424P RNU6-430P RNU6-433P RNU6-436P RNU6-444P RNU6-450P RNU6-451P RNU6-456P
RNU6-457P RNU6-469P RNU6-470P RNU6-474P RNU6-479P RNU6-47P RNU6-487P RNU6-495P RNU6-497P RNU6-499P RNU6-502P RNU6-513P RNU6-518P RNU6-520P RNU6-532P RNU6-535P RNU6-559P RNU6-55P RNU6-560P RNU6-563P RNU6-564P RNU6-565P RNU6-573P RNU6-588P RNU6-593P
RNU6-596P RNU6-597P RNU6-601P RNU6-605P RNU6-609P RNU6-611P RNU6-612P RNU6-624P RNU6-625P RNU6-626P RNU6-632P RNU6-638P RNU6-643P RNU6-653P RNU6-655P RNU6-660P RNU6-664P RNU6-667P RNU6-672P RNU6-674P RNU6-678P RNU6-682P RNU6-696P RNU6-7 RNU6-708P
RNU6-709P RNU6-715P RNU6-718P RNU6-724P RNU6-730P RNU6-733P RNU6-73P RNU6-740P RNU6-752P RNU6-754P RNU6-757P RNU6-77P RNU6-781P RNU6-784P RNU6-789P RNU6-78P RNU6-792P RNU6-793P RNU6-797P RNU6-8 RNU6-800P RNU6-806P RNU6-819P RNU6-824P RNU6-826P
RNU6-830P RNU6-835P RNU6-840P RNU6-842P RNU6-853P RNU6-854P RNU6-856P RNU6-864P RNU6-875P RNU6-878P RNU6-881P RNU6-883P RNU6-9 RNU6-900P RNU6-905P RNU6-921P RNU6-923P RNU6-925P RNU6-927P RNU6-92P RNU6-936P RNU6-943P RNU6-946P RNU6-950P RNU6-951P
RNU6-952P RNU6-961P RNU6-964P RNU6-965P RNU6-975P RNU6-97P RNU6-980P RNU6-992P RNU6-993P RNU6-995P RNU6-998P RNU6ATAC RNU6ATAC11P RNU6ATAC14P RNU6ATAC18P RNU6ATAC2P RNU6ATAC31P RNU6ATAC32P RNU6ATAC39P RNU6ATAC9P RNU7-1 RNU7-103P RNU7-105P RNU7-10P RNU7-116P
RNU7-11P RNU7-128P RNU7-143P RNU7-160P RNU7-171P RNU7-172P RNU7-181P RNU7-182P RNU7-195P RNU7-200P RNU7-20P RNU7-26P RNU7-27P RNU7-38P RNU7-43P RNU7-54P RNU7-59P RNU7-60P RNU7-65P RNU7-6P RNU7-73P RNU7-77P RNU7-7P RNU7-96P RNU7-97P
RNVU1-1 RNVU1-14 RNVU1-15 RNVU1-17 RNVU1-18 RNVU1-19 RNVU1-2 RNVU1-21 RNVU1-22 RNVU1-23 RNVU1-26 RNVU1-27 RNVU1-28 RNVU1-2A RNVU1-3 RNVU1-31 RNVU1-32 RNVU1-34 RNVU1-4 RNVU1-6 RNVU1-7 RNY1 RNY1P15 RNY3 RNY3P11
RNY3P4 RNY3P7 RNY3P9 RNY4 RNY4P10 RNY4P14 RNY4P20 RNY4P27 RNY4P29 RNY4P30 RNY4P34 RNY4P6 RO60 ROBO1 ROBO2 ROBO3 ROBO4 ROCK1 ROCK1P1 ROCK2 ROGDI ROM1 ROMO1 ROPN1L ROR1
ROR1-AS1 ROR2 RORA RORA-AS1 RORB RORC ROS1 ROSSALIND RP1 RP1L1 RP2 RP9 RP9P RPA1 RPA2 RPA3 RPAIN RPAP1 RPAP2 RPAP3 RPE RPE65 RPEL1 RPEP2 RPF1
RPF2 RPGR RPGRIP1 RPGRIP1L RPH3A RPH3AL RPH3AL-AS1 RPIA RPL10 RPL10A RPL10AP4 RPL10AP6 RPL10AP7 RPL10AP9 RPL10L RPL10P15 RPL10P2 RPL10P4 RPL10P7 RPL11 RPL11P1 RPL12 RPL12P12 RPL12P26 RPL12P43
RPL13 RPL13A RPL13AP11 RPL13AP14 RPL13AP16 RPL13AP19 RPL13AP27 RPL13AP3 RPL13AP5 RPL13P12 RPL13P2 RPL13P5 RPL13P6 RPL14 RPL14P4 RPL14P6 RPL15 RPL15P11 RPL15P13 RPL15P16 RPL15P20 RPL15P4 RPL17 RPL17-C18orf32 RPL17P20
RPL17P29 RPL17P37 RPL17P38 RPL17P39 RPL17P4 RPL17P41 RPL17P46 RPL17P5 RPL17P52 RPL17P6 RPL17P8 RPL18 RPL18A RPL18AP1 RPL18AP12 RPL18AP2 RPL18AP3 RPL18AP5 RPL18AP7 RPL18P12 RPL18P4 RPL19 RPL19P1 RPL19P14 RPL19P15
RPL19P2 RPL19P9 RPL21 RPL21P107 RPL21P112 RPL21P116 RPL21P117 RPL21P119 RPL21P122 RPL21P123 RPL21P126 RPL21P137 RPL21P14 RPL21P18 RPL21P2 RPL21P25 RPL21P36 RPL21P40 RPL21P45 RPL21P67 RPL21P74 RPL21P78 RPL21P81 RPL21P92 RPL21P94
RPL21P96 RPL22 RPL22L1 RPL22P19 RPL23 RPL23A RPL23AP12 RPL23AP21 RPL23AP27 RPL23AP36 RPL23AP39 RPL23AP5 RPL23AP61 RPL23AP65 RPL23AP66 RPL23AP7 RPL23AP77 RPL23AP79 RPL23AP8 RPL23AP82 RPL23AP89 RPL23P2 RPL24 RPL24P2 RPL24P5
RPL24P6 RPL24P8 RPL26 RPL26L1 RPL26L1-AS1 RPL26P12 RPL26P13 RPL26P20 RPL26P29 RPL26P34 RPL26P35 RPL26P5 RPL26P6 RPL26P8 RPL27 RPL27A RPL27AP2 RPL27AP6 RPL27P10 RPL27P3 RPL27P4 RPL28 RPL29 RPL29P21 RPL3
RPL30 RPL30P1 RPL30P12 RPL31 RPL31P10 RPL31P11 RPL31P16 RPL31P2 RPL31P21 RPL31P25 RPL31P28 RPL31P33 RPL31P41 RPL31P59 RPL32 RPL32P18 RPL32P22 RPL32P23 RPL32P26 RPL32P27 RPL32P3 RPL32P30 RPL32P37 RPL34 RPL34-DT
RPL34P11 RPL34P21 RPL34P30 RPL34P35 RPL35 RPL35A RPL35AP RPL35AP14 RPL35AP17 RPL35AP18 RPL35AP29 RPL35AP6 RPL35P10 RPL35P3 RPL35P5 RPL35P9 RPL36 RPL36A RPL36A-HNRNPH2 RPL36AL RPL36AP1 RPL36AP11 RPL36AP14 RPL36AP21 RPL36AP34
RPL36AP35 RPL36AP41 RPL36AP48 RPL36AP54 RPL36P11 RPL36P12 RPL36P17 RPL36P20 RPL36P6 RPL36P7 RPL37 RPL37A RPL37A-DT RPL37AP2 RPL37P20 RPL37P25 RPL38 RPL39 RPL39L RPL39P16 RPL3L RPL3P11 RPL3P13 RPL4 RPL41
RPL4P1 RPL4P4 RPL4P5 RPL5 RPL5P11 RPL5P12 RPL5P13 RPL5P14 RPL5P16 RPL5P18 RPL5P19 RPL5P34 RPL5P8 RPL6 RPL6P13 RPL6P22 RPL6P25 RPL6P32 RPL6P4 RPL6P7 RPL7 RPL7A RPL7AP12 RPL7AP26 RPL7AP35
RPL7AP38 RPL7AP4 RPL7AP40 RPL7AP44 RPL7AP47 RPL7AP48 RPL7AP53 RPL7AP54 RPL7AP56 RPL7AP60 RPL7AP61 RPL7AP77 RPL7AP8 RPL7AP9 RPL7L1 RPL7L1P2 RPL7L1P21 RPL7L1P8 RPL7L1P9 RPL7P10 RPL7P16 RPL7P17 RPL7P18 RPL7P25 RPL7P3
RPL7P30 RPL7P35 RPL7P52 RPL7P54 RPL7P60 RPL8 RPL8P4 RPL8P5 RPL9 RPL9P12 RPL9P14 RPL9P17 RPL9P24 RPL9P3 RPL9P30 RPL9P33 RPLP0 RPLP0P10 RPLP0P12 RPLP0P2 RPLP0P5 RPLP0P6 RPLP1 RPLP1P13 RPLP1P9
RPLP2 RPLP2P4 RPN1 RPN2 RPP14 RPP21 RPP25 RPP25L RPP30 RPP38 RPP38-DT RPP40 RPPH1 RPRD1A RPRD1B RPRD2 RPRM RPRML RPS10 RPS10-NUDT3 RPS10P3 RPS10P31 RPS10P6 RPS10P8 RPS11
RPS11P4 RPS11P5 RPS11P7 RPS12 RPS12P20 RPS12P25 RPS12P31 RPS12P6 RPS12P7 RPS12P9 RPS13 RPS13P8 RPS14 RPS14P10 RPS14P6 RPS15 RPS15A RPS15AP1 RPS15AP22 RPS15AP23 RPS15AP29 RPS15AP3 RPS15AP31 RPS15AP6 RPS15P1
RPS15P5 RPS15P7 RPS15P8 RPS15P9 RPS16 RPS16P1 RPS17 RPS17P1 RPS17P10 RPS17P12 RPS17P13 RPS17P15 RPS17P16 RPS17P6 RPS17P7 RPS18 RPS18P1 RPS18P3 RPS18P6 RPS19 RPS19BP1 RPS19P1 RPS2 RPS20 RPS20P17
RPS20P20 RPS20P23 RPS20P28 RPS20P29 RPS20P33 RPS21 RPS21-DT RPS23 RPS23P3 RPS23P8 RPS24 RPS24P12 RPS24P17 RPS24P5 RPS25 RPS25P10 RPS26 RPS26P21 RPS26P9 RPS27 RPS27A RPS27AP12 RPS27AP19 RPS27AP4 RPS27AP9
RPS27L RPS27P30 RPS28 RPS28P5 RPS29 RPS29P10 RPS29P22 RPS29P25 RPS2P1 RPS2P10 RPS2P11 RPS2P13 RPS2P14 RPS2P17 RPS2P18 RPS2P20 RPS2P21 RPS2P23 RPS2P24 RPS2P28 RPS2P29 RPS2P31 RPS2P33 RPS2P34 RPS2P38
RPS2P4 RPS2P40 RPS2P42 RPS2P46 RPS2P47 RPS2P48 RPS2P5 RPS2P50 RPS2P51 RPS2P52 RPS2P53 RPS2P54 RPS2P55 RPS2P57 RPS2P6 RPS2P7 RPS2P8 RPS3 RPS3A RPS3AP24 RPS3AP32 RPS3AP4 RPS3AP42 RPS3P1 RPS3P2
RPS3P5 RPS3P7 RPS4X RPS4XP14 RPS4XP15 RPS4XP16 RPS4XP18 RPS4XP21 RPS4XP6 RPS4Y1 RPS4Y1P1 RPS5 RPS5P5 RPS5P6 RPS6 RPS6KA1 RPS6KA2 RPS6KA3 RPS6KA4 RPS6KA5 RPS6KA6 RPS6KB1 RPS6KB2 RPS6KC1 RPS6KL1
RPS6P11 RPS6P17 RPS6P24 RPS6P25 RPS6P3 RPS7 RPS7P1 RPS7P4 RPS7P7 RPS8 RPS8P1 RPS8P7 RPS8P8 RPS9 RPS9P4 RPSA RPSAP1 RPSAP11 RPSAP17 RPSAP31 RPSAP46 RPSAP54 RPSAP64 RPSAP70 RPSAP74
RPTOR RPUSD1 RPUSD2 RPUSD3 RPUSD4 RRAD RRAGA RRAGB RRAGC RRAGC-DT RRAGD RRAS RRAS2 RRBP1 RREB1 RRM1 RRM2 RRM2B RRM2P2 RRN3 RRN3P1 RRN3P4 RRP1 RRP12 RRP15
RRP1B RRP36 RRP7A RRP7BP RRP8 RRP9 RRS1 RRS1-DT RSAD1 RSAD2 RSBN1 RSBN1L RSF1 RSKR RSL1D1 RSL24D1 RSL24D1P3 RSPH1 RSPH1-DT RSPH10B2 RSPH14 RSPH3 RSPH4A RSPH6A RSPH9
RSPO1 RSPO2 RSPO3 RSPO4 RSPRY1 RSRC1 RSRC2 RSRP1 RSU1 RTBDN RTBDN-AS1 RTCA RTCB RTEL1 RTEL1-TNFRSF6B RTEL1P1 RTF1 RTF2 RTKN RTKN2 RTL10 RTL5 RTL6 RTL8A RTL8B
RTL8C RTN1 RTN2 RTN3 RTN4 RTN4IP1 RTN4R RTN4RL1 RTN4RL1-AS1 RTN4RL2 RTP1 RTP2 RTP3 RTP4 RTP5 RTRAF RTTN RUBCN RUBCNL RUFY1 RUFY1-AS1 RUFY2 RUFY3 RUFY4 RUMY1
RUMY2 RUNDC1 RUNDC3A RUNDC3B RUNX1T1 RUNX2 RUNX3 RUSC1 RUSC1-AS1 RUSC2 RUSF1 RUSF1-DT RUVBL1 RUVBL1-AS1 RUVBL2 RWDD1 RWDD2A RWDD2B RWDD3 RWDD3-DT RWDD4 RXFP1 RXFP3 RXFP4 RXRA
RXRB RXRG RXYLT1 RXYLT1-AS1 RYK RYR1 RYR2 RYR3 RYR3-DT S100A1 S100A10 S100A11 S100A12 S100A13 S100A14 S100A15A S100A16 S100A2 S100A3 S100A4 S100A5 S100A6 S100A8 S100A9 S100B
S100P S100PBP S100Z S1PR1 S1PR2 S1PR3 S1PR4 S1PR5 SAA1 SAAL1 SAC3D1 SACK1A SACK1A-AS1 SACK1B SACK1C SACK1D SACK1E SACK1F SACK1G SACK1H SACM1L SACS SAE1 SAFB SAFB2
SAG SALL1 SALL2 SALL3 SALL4 SALL4P1 SALL4P5 SAMD10 SAMD11 SAMD12 SAMD13 SAMD14 SAMD15 SAMD3 SAMD4A SAMD4B SAMD5 SAMD8 SAMD9 SAMD9L SAMHD1 SAMM50 SAMMSON SAMSN1 SAMSN1-AS1
SAMTOR SANBR SAP130 SAP18 SAP18P1 SAP25 SAP30 SAP30-DT SAP30BP SAP30BP-AS1 SAP30L SAP30L-AS1 SAPCD1 SAPCD2 SAPCD2P2 SAPCD2P4 SAR1A SAR1B SARAF SARDH SARM1 SARNP SARS1 SARS2 SART1
SART3 SASH1 SASH3 SASS6 SAT1 SAT1-DT SAT2 SATB1 SATB2 SATB2-AS1 SAV1 SAXO1 SAXO2 SAXO3 SAXO4 SAXO5 SAXO6 SAYSD1 SBDS SBDSP1 SBF1 SBF1P1 SBF2 SBF2-AS1 SBK1
SBK2 SBNO1 SBNO1-AS1 SBNO2 SBSPON SC5D SCAANT1 SCAF1 SCAF11 SCAF4 SCAF8 SCAI SCAMP1 SCAMP1-AS1 SCAMP2 SCAMP3 SCAMP4 SCAMP5 SCAND1 SCAND3 SCAND3-AS1 SCAP SCAPER SCARA3 SCARA5
SCARB1 SCARB2 SCARF1 SCARF2 SCARNA13 SCARNA16 SCARNA17 SCARNA2 SCARNA20 SCARNA21 SCARNA4 SCARNA6 SCART1 SCAT1 SCAT2 SCAT8 SCCPDH SCD SCD5 SCDAL SCFD1 SCFD2 SCG2 SCG3 SCG5
SCGB1A1 SCGB1C1 SCGB1D1 SCGB2A1 SCGB2A2 SCGB2B2 SCGB3A1 SCGN SCHIP1 SCHLAP1 SCIMP SCIN SCIRT SCLT1 SCLY SCMH1 SCMH1-DT SCML1 SCML2 SCML4 SCN11A SCN1A SCN1B SCN2A SCN2B
SCN3A SCN3B SCN4A SCN4B SCN5A SCN7A SCN8A SCN9A SCNN1A SCNN1B SCNN1D SCNN1G SCO1 SCO2 SCOC SCP2 SCPEP1 SCRG1 SCRIB SCRN1 SCRN2 SCRN3 SCRT1 SCRT2 SCT
SCTR SCTR-AS1 SCUBE1 SCUBE1-AS1 SCUBE1-AS2 SCUBE2 SCUBE3 SCX SCYL1 SCYL2 SCYL2P1 SCYL3 SDAD1 SDAD1-AS1 SDAD1P1 SDC1 SDC2 SDC3 SDC4 SDCBP SDCBP2 SDCBP2-AS1 SDCBP2P1 SDCCAG8 SDE2
SDF2 SDF2L1 SDF4 SDHA SDHAF1 SDHAF2 SDHAF3 SDHAF4 SDHAP1 SDHAP2 SDHAP3 SDHAP4 SDHB SDHC SDHD SDK1 SDK2 SDR16C5 SDR16C6P SDR39U1 SDR42E1 SDR9C7 SDS SDSL SEBOX
SEC11A SEC11C SEC13 SEC14L1 SEC14L2 SEC14L3 SEC14L4 SEC14L5 SEC14L6 SEC16A SEC1P SEC22A SEC22B SEC22C SEC23A SEC23A-AS1 SEC23B SEC23IP SEC24A SEC24B SEC24B-AS1 SEC24C SEC24D SEC31A SEC31B
SEC61A1 SEC61A2 SEC61B SEC61G SEC61G-DT SEC62 SEC63 SECISBP2 SECISBP2L SECTM1 SEH1L SEL1L SEL1L2 SEL1L3 SELE SELENBP1 SELENOF SELENOH SELENOI SELENOK SELENOM SELENON SELENOO SELENOOLP SELENOP
SELENOS SELENOT SELENOV SELENOW SELL SELP SELPLG SEM1 SEMA3A SEMA3B SEMA3C SEMA3D SEMA3E SEMA3F SEMA3F-AS1 SEMA3G SEMA4A SEMA4B SEMA4C SEMA4D SEMA4F SEMA4G SEMA5A SEMA5A-AS1 SEMA5B
SEMA6A SEMA6A-AS1 SEMA6A-AS2 SEMA6B SEMA6C SEMA6D SEMA7A SENCR SENP1 SENP2 SENP3 SENP5 SENP6 SENP7 SENP8 SEPHS1 SEPHS1P6 SEPSECS SEPTIN1 SEPTIN10 SEPTIN11 SEPTIN12 SEPTIN2 SEPTIN3 SEPTIN4
SEPTIN4-AS1 SEPTIN5 SEPTIN6 SEPTIN7 SEPTIN7-DT SEPTIN7P1 SEPTIN7P11 SEPTIN7P13 SEPTIN7P2 SEPTIN7P6 SEPTIN7P8 SEPTIN7P9 SEPTIN8 SEPTIN9 SEPTIN9-DT SERAC1 SERBP1 SERF2 SERGEF SERHL SERHL2 SERINC1 SERINC2 SERINC3 SERINC4
SERINC5 SERP1 SERP2 SERPINA1 SERPINA10 SERPINA11 SERPINA13P SERPINA2 SERPINA5 SERPINA6 SERPINA9 SERPINB1 SERPINB10 SERPINB2 SERPINB3 SERPINB4 SERPINB5 SERPINB6 SERPINB8 SERPINB9 SERPIND1 SERPINE1 SERPINE2 SERPINE3 SERPINF1
SERPING1 SERPINH1 SERPINI1 SERTAD1 SERTAD2 SERTAD3 SERTAD3-AS1 SERTAD4 SERTM1 SERTM2 SESN1 SESN2 SESN3 SESTD1 SET SETBP1 SETBP1-DT SETD1A SETD1B SETD2 SETD3 SETD4 SETD5 SETD6 SETD9
SETDB1 SETDB2 SETMAR SETP11 SETX SEZ6 SEZ6L SEZ6L2 SF1 SF3A1 SF3A2 SF3A2P1 SF3A3 SF3B1 SF3B2 SF3B3 SF3B4 SF3B5 SF3B6 SFI1 SFMBT1 SFMBT2 SFN SFPQ SFR1
SFRP1 SFRP2 SFRP5 SFSWAP SFT2D1 SFT2D2 SFT2D3 SFTA1P SFTA2 SFTA3 SFTPA1 SFTPA2 SFTPB SFTPC SFTPD SFXN1 SFXN2 SFXN3 SFXN4 SFXN5 SGCA SGCB SGCE SGCZ SGF29
SGIP1 SGK1 SGK2 SGK3 SGMS1 SGMS2 SGO1 SGO2 SGPL1 SGPP1 SGPP2 SGSH SGSM1 SGSM2 SGSM3 SGTA SGTB SH2B1 SH2B2 SH2B3 SH2D1A SH2D2A SH2D3A SH2D3C SH2D4A
SH2D4B SH2D5 SH2D6 SH2D7 SH3BGR SH3BGRL SH3BGRL2 SH3BGRL3 SH3BP1 SH3BP2 SH3BP4 SH3BP5 SH3BP5-AS1 SH3BP5L SH3D19 SH3GL1 SH3GL1P1 SH3GL2 SH3GL3 SH3GLB1 SH3GLB2 SH3KBP1 SH3PXD2A SH3PXD2A-AS1 SH3PXD2B
SH3RF1 SH3RF2 SH3RF3 SH3TC1 SH3TC2 SH3TC2-DT SH3YL1 SHANK1 SHANK2 SHANK2-AS1 SHARPIN SHB SHBG SHC1 SHC2 SHC3 SHC4 SHCBP1 SHCBP1L SHD SHE SHF SHFL SHH SHISA2
SHISA3 SHISA4 SHISA5 SHISA6 SHISA7 SHISA8 SHISA9 SHISAL1 SHISAL2A SHISAL2B SHKBP1 SHLD1 SHLD2 SHLD3 SHMT1 SHMT2 SHOC1 SHOC2 SHOX2 SHPK SHPRH SHQ1 SHROOM1 SHROOM2 SHROOM3
SHROOM4 SHTN1 SI SIAE SIAH1 SIAH2 SIAH3 SIDT1 SIDT2 SIGIRR SIGLEC1 SIGLEC10 SIGLEC11 SIGLEC12 SIGLEC14 SIGLEC15 SIGLEC16 SIGLEC17P SIGLEC5 SIGLEC6 SIGLEC7 SIGLEC8 SIGLEC9 SIGLECL1 SIGMAR1
SIK2 SIK3 SIKE1 SIL1 SIM1 SIM2 SIMC1 SIN3A SIN3B SINHCAF SIPA1 SIPA1L1 SIPA1L1-AS1 SIPA1L2 SIPA1L3 SIRAL1 SIRAL2 SIRPA SIRPB1 SIRPB2 SIRPB3P SIRPD SIRPG SIRT1 SIRT2
SIRT3 SIRT4 SIRT5 SIRT6 SIRT7 SIT1 SIVA1 SIX1 SIX2 SIX3 SIX3-AS1 SIX4 SIX5 SKA1 SKA2 SKA3 SKAP1 SKAP2 SKI SKIC2 SKIC3 SKIC8 SKIDA1 SKIL SKOR1
SKOR1-AS1 SKOR2 SKP1 SKP2 SLA SLA2 SLAIN1 SLAIN2 SLAMF1 SLAMF6 SLAMF7 SLAMF8 SLAMF9 SLBP SLC10A1 SLC10A3 SLC10A5 SLC10A6 SLC10A7 SLC11A1 SLC11A2 SLC12A1 SLC12A2 SLC12A2-DT SLC12A3
SLC12A4 SLC12A5 SLC12A5-AS1 SLC12A6 SLC12A7 SLC12A8 SLC12A9 SLC12A9-AS1 SLC13A3 SLC13A4 SLC13A5 SLC14A1 SLC14A2 SLC15A1 SLC15A2 SLC15A3 SLC15A4 SLC15A5 SLC16A1 SLC16A10 SLC16A11 SLC16A12 SLC16A12-AS1 SLC16A13 SLC16A14
SLC16A14P1 SLC16A2 SLC16A3 SLC16A4 SLC16A5 SLC16A6 SLC16A7 SLC16A8 SLC16A9 SLC17A2 SLC17A3 SLC17A4 SLC17A5 SLC17A7 SLC17A8 SLC17A9 SLC18A1 SLC18A2 SLC18A2-AS1 SLC18A3 SLC18B1 SLC19A1 SLC19A2 SLC19A3 SLC1A1
SLC1A2 SLC1A2-AS1 SLC1A2-AS2 SLC1A3 SLC1A3-AS1 SLC1A4 SLC1A5 SLC1A6 SLC1A7 SLC20A1 SLC20A2 SLC22A10 SLC22A11 SLC22A12 SLC22A14 SLC22A15 SLC22A16 SLC22A17 SLC22A2 SLC22A20P SLC22A23 SLC22A24 SLC22A25 SLC22A3 SLC22A31
SLC22A4 SLC22A5 SLC22A6 SLC22A8 SLC22A9 SLC23A1 SLC23A2 SLC24A1 SLC24A3 SLC24A4 SLC24A5 SLC25A1 SLC25A10 SLC25A11 SLC25A12 SLC25A13 SLC25A14 SLC25A15 SLC25A16 SLC25A17 SLC25A18 SLC25A19 SLC25A1P5 SLC25A2 SLC25A20
SLC25A21 SLC25A22 SLC25A23 SLC25A24 SLC25A25 SLC25A26 SLC25A27 SLC25A28 SLC25A29 SLC25A3 SLC25A30 SLC25A31 SLC25A32 SLC25A33 SLC25A34 SLC25A35 SLC25A36 SLC25A37 SLC25A38 SLC25A39 SLC25A39P2 SLC25A3P1 SLC25A4 SLC25A40 SLC25A42
SLC25A43 SLC25A44 SLC25A45 SLC25A46 SLC25A47 SLC25A48 SLC25A5 SLC25A5-AS1 SLC25A51 SLC25A51P4 SLC25A52 SLC25A53 SLC25A5P1 SLC25A6 SLC25A6P3 SLC25A6P6 SLC26A1 SLC26A10P SLC26A11 SLC26A2 SLC26A4 SLC26A5 SLC26A6 SLC26A7 SLC26A8
SLC26A9 SLC27A1 SLC27A2 SLC27A3 SLC27A4 SLC27A5 SLC27A6 SLC28A1 SLC28A2 SLC28A2-AS1 SLC29A1 SLC29A2 SLC29A3 SLC29A4 SLC2A1 SLC2A1-DT SLC2A10 SLC2A11 SLC2A12 SLC2A13 SLC2A14 SLC2A3 SLC2A4 SLC2A4RG SLC2A5
SLC2A6 SLC2A7 SLC2A8 SLC2A9 SLC2A9-AS1 SLC30A1 SLC30A10 SLC30A2 SLC30A3 SLC30A4 SLC30A5 SLC30A6 SLC30A6-DT SLC30A7 SLC30A8 SLC30A9 SLC31A1 SLC31A2 SLC32A1 SLC33A1 SLC33A2 SLC34A1 SLC34A2 SLC34A3 SLC35A1
SLC35A2 SLC35A3 SLC35A4 SLC35A5 SLC35B1 SLC35B2 SLC35B3 SLC35B4 SLC35C1 SLC35D1 SLC35D2 SLC35D3 SLC35D4 SLC35E1 SLC35E2B SLC35E3 SLC35E4 SLC35F1 SLC35F2 SLC35F3 SLC35F4 SLC35F5 SLC35F6 SLC35G1 SLC35G2
SLC35G4 SLC35G5 SLC35H1 SLC36A1 SLC36A2 SLC36A3 SLC36A4 SLC37A1 SLC37A2 SLC37A3 SLC37A4 SLC38A1 SLC38A10 SLC38A11 SLC38A12 SLC38A2 SLC38A2-AS1 SLC38A3 SLC38A4 SLC38A4-AS1 SLC38A5 SLC38A6 SLC38A7 SLC38A8 SLC38A9
SLC39A1 SLC39A10 SLC39A11 SLC39A12 SLC39A12-AS1 SLC39A13 SLC39A13-AS1 SLC39A14 SLC39A3 SLC39A4 SLC39A5 SLC39A6 SLC39A7 SLC39A8 SLC39A9 SLC3A1 SLC3A2 SLC40A1 SLC41A1 SLC41A2 SLC41A3 SLC41A3-AS1 SLC43A1 SLC43A2 SLC43A3
SLC44A1 SLC44A2 SLC44A3 SLC44A3-AS1 SLC44A4 SLC44A5 SLC45A1 SLC45A2 SLC45A3 SLC45A4 SLC45A4-AS1 SLC46A1 SLC46A2 SLC46A3 SLC47A1 SLC47A1P1 SLC47A2 SLC48A1 SLC49A3 SLC49A4 SLC4A1 SLC4A10 SLC4A11 SLC4A1AP SLC4A2
SLC4A3 SLC4A4 SLC4A5 SLC4A7 SLC4A8 SLC4A8-AS1 SLC4A9 SLC50A1 SLC51A SLC51B SLC52A1 SLC52A2 SLC52A3 SLC5A1 SLC5A10 SLC5A11 SLC5A2 SLC5A3 SLC5A4 SLC5A4-AS1 SLC5A5 SLC5A6 SLC5A7 SLC5A8 SLC5A9
SLC60A1 SLC60A2 SLC60A2-DT SLC61A1 SLC66A1 SLC66A1LP SLC66A2 SLC66A2P1 SLC66A2P2 SLC66A3 SLC67A1 SLC67A1-AS SLC67A2 SLC68A1 SLC68A2P SLC6A1 SLC6A1-AS1 SLC6A11 SLC6A12 SLC6A12-AS1 SLC6A13 SLC6A14 SLC6A15 SLC6A16 SLC6A17
SLC6A18 SLC6A19 SLC6A2 SLC6A20 SLC6A3 SLC6A4 SLC6A6 SLC6A7 SLC6A8 SLC6A9 SLC71A1 SLC71A2 SLC71A3P SLC75A1 SLC7A1 SLC7A10 SLC7A11 SLC7A11-AS1 SLC7A14 SLC7A2 SLC7A3 SLC7A4 SLC7A5 SLC7A5-AS1 SLC7A5P1
SLC7A6 SLC7A6OS SLC7A7 SLC7A8 SLC7A9 SLC8A1 SLC8A2 SLC8A3 SLC8B1 SLC9A1 SLC9A2 SLC9A3 SLC9A3-OT1 SLC9A3P2 SLC9A3P3 SLC9A4 SLC9A5 SLC9A6 SLC9A7 SLC9A7P1 SLC9A8 SLC9A9 SLC9B1 SLC9B2 SLC9C1
SLC9C2 SLC9D1 SLCO1C1 SLCO2A1 SLCO2B1 SLCO3A1 SLCO4A1 SLCO4A1-AS1 SLCO4C1 SLCO5A1 SLCO5A1-AS1 SLCO6A1 SLEAR SLF1 SLF2 SLFN11 SLFN12 SLFN12L SLFN13 SLFN5 SLFNL1 SLFNL1-AS1 SLIRP SLIRP-OT1 SLIT1
SLIT2 SLIT3 SLITRK1 SLITRK2 SLITRK3 SLITRK4 SLITRK5 SLITRK6 SLK SLMAP SLN SLPI SLTM SLU7 SLURP1 SLX4 SLX4IP SLX9 SMAD1 SMAD1-AS2 SMAD2 SMAD3 SMAD3-AS1 SMAD4 SMAD5
SMAD6 SMAD7 SMAD9 SMAGP SMAP1 SMAP2 SMARCA1 SMARCA2 SMARCA4 SMARCA5 SMARCAD1 SMARCAD1-DT SMARCAL1 SMARCB1 SMARCC1 SMARCC2 SMARCD1 SMARCD2 SMARCD3 SMARCE1 SMARCE1P1 SMARCE1P5 SMASR SMBD1P SMC1A
SMC1B SMC2 SMC3 SMC4 SMC5 SMC6 SMCHD1 SMCO2 SMCO4 SMCR2 SMCR5 SMCR8 SMDT1 SMG1 SMG1P1 SMG1P3 SMG1P5 SMG5 SMG6 SMG7 SMG7-AS1 SMG8 SMG9 SMIM1 SMIM10
SMIM10L1 SMIM10L2A SMIM10L2B SMIM11P2 SMIM12 SMIM13 SMIM14 SMIM14-DT SMIM15 SMIM17 SMIM19 SMIM2-AS1 SMIM20 SMIM21 SMIM22 SMIM23 SMIM24 SMIM26 SMIM29 SMIM29-AS1 SMIM30 SMIM31 SMIM32 SMIM33 SMIM35
SMIM36 SMIM43 SMIM45 SMIM47 SMIM5 SMIM7 SMIM9 SMKR1 SMNDC1 SMNP SMO SMOC1 SMOC2 SMOX SMPD1 SMPD2 SMPD3 SMPD4 SMPD4BP SMPD4P1 SMPD4P2 SMPDL3A SMPDL3B SMR3B SMS
SMTN SMTNL2 SMU1 SMUG1 SMURF1 SMURF2 SMYD2 SMYD3 SMYD4 SMYD5 SNAI1 SNAI2 SNAI3 SNAI3-AS1 SNAP23 SNAP23P1 SNAP25 SNAP25-AS1 SNAP29 SNAP47 SNAP91 SNAPC1 SNAPC2 SNAPC3 SNAPC4
SNAPC5 SNAPC5P1 SNAPIN SNCA SNCA-AS1 SNCAIP SNCAIP-AS3 SNCB SNCG SND1 SNED1 SNF8 SNHG1 SNHG10 SNHG11 SNHG12 SNHG15 SNHG16 SNHG17 SNHG18 SNHG19 SNHG20 SNHG21 SNHG25 SNHG26
SNHG28 SNHG29 SNHG3 SNHG31 SNHG32 SNHG33 SNHG4 SNHG5 SNHG7 SNHG8 SNIP1 SNN SNORA13 SNORA14B SNORA16A SNORA16B SNORA17B SNORA18 SNORA21 SNORA22B SNORA24 SNORA24B SNORA26 SNORA2B SNORA30
SNORA31B SNORA38 SNORA3A SNORA40 SNORA44 SNORA47 SNORA48 SNORA49 SNORA50C SNORA57 SNORA59A SNORA5A SNORA5B SNORA5C SNORA60 SNORA61 SNORA63 SNORA65 SNORA69 SNORA70 SNORA70H SNORA71A SNORA71D SNORA71E SNORA73
SNORA73A SNORA73B SNORA74 SNORA74C-1 SNORA74D SNORA77 SNORA77B SNORA78 SNORA79 SNORA7A SNORA80B SNORA84 SNORA9 SNORC SNORD101 SNORD104 SNORD105 SNORD110 SNORD114-1 SNORD114-11 SNORD114-22 SNORD114-23 SNORD114-27 SNORD114-28 SNORD114-29
SNORD114-30 SNORD115-1 SNORD115-10 SNORD115-11 SNORD115-12 SNORD115-13 SNORD115-14 SNORD115-16 SNORD115-18 SNORD115-2 SNORD115-20 SNORD115-21 SNORD115-22 SNORD115-23 SNORD115-27 SNORD115-28 SNORD115-31 SNORD115-32 SNORD115-33 SNORD115-36 SNORD115-37 SNORD115-39 SNORD115-42 SNORD115-43 SNORD115-44
SNORD115-5 SNORD115-7 SNORD116-1 SNORD116-2 SNORD116-20 SNORD116-21 SNORD116-5 SNORD118 SNORD12 SNORD121A SNORD125 SNORD12B SNORD12C SNORD13 SNORD13D SNORD13P3 SNORD15A SNORD15B SNORD17 SNORD18C SNORD19 SNORD1A SNORD1B SNORD1C SNORD2
SNORD22 SNORD23 SNORD24 SNORD25 SNORD26 SNORD27 SNORD30 SNORD32A SNORD33 SNORD34 SNORD35A SNORD35B SNORD36A SNORD36B SNORD36C SNORD38A SNORD38B SNORD3G SNORD3J SNORD3P1 SNORD42B SNORD43 SNORD45B SNORD45C SNORD46
SNORD48 SNORD49A SNORD4A SNORD5 SNORD50B SNORD53B SNORD54 SNORD55 SNORD58A SNORD58B SNORD59A SNORD60 SNORD61 SNORD62A SNORD63 SNORD64 SNORD65 SNORD66 SNORD70 SNORD71 SNORD84 SNORD86 SNORD88A SNORD88B SNORD92
SNORD95 SNORD99 SNPH SNRK SNRNP200 SNRNP25 SNRNP27 SNRNP35 SNRNP40 SNRNP48 SNRNP70 SNRPA SNRPA1 SNRPA1-DT SNRPB SNRPB2 SNRPB2P1 SNRPBP1 SNRPC SNRPD1 SNRPD2 SNRPD3 SNRPE SNRPF SNRPF-DT
SNRPG SNRPGP16 SNRPN SNTA1 SNTB1 SNTB2 SNTG1 SNTG2 SNTG2-AS1 SNU13 SNUPN SNURF SNW1 SNX1 SNX10 SNX10-AS1 SNX11 SNX12 SNX13 SNX14 SNX15 SNX16 SNX17 SNX18 SNX18P2
SNX19 SNX2 SNX20 SNX21 SNX22 SNX24 SNX25 SNX25P1 SNX27 SNX29 SNX29-AS2 SNX3 SNX30 SNX30-DT SNX31 SNX32 SNX33 SNX4 SNX5 SNX6 SNX7 SNX8 SNX9 SOAT1 SOAT2
SOBP SOCS1 SOCS2 SOCS2-AS1 SOCS3 SOCS3-DT SOCS4 SOCS5 SOCS5P2 SOCS5P3 SOCS5P5 SOCS6 SOCS7 SOD1 SOD1P1 SOD1P2 SOD1P3 SOD2 SOD2P1 SOD3 SOFU1 SOHLH1 SOHLH2 SON SORBS1
SORBS2 SORBS2-AS1 SORBS3 SORCS1 SORCS2 SORCS3 SORCS3-AS1 SORD SORD2P SORL1 SORT1 SOS1 SOS2 SOST SOWAHA SOWAHB SOWAHC SOWAHCP5 SOWAHD SOX1 SOX1-OT SOX10 SOX11 SOX12 SOX13
SOX14 SOX15 SOX17 SOX18 SOX2 SOX2-OT SOX21 SOX21-AS1 SOX3 SOX30 SOX5 SOX5-AS1 SOX6 SOX7 SOX7-AS1 SOX8 SOX9 SOX9-AS1 SP1 SP100 SP110 SP140 SP140L SP2 SP3
SP4 SP5 SP6 SP7 SP8 SP9 SPA17 SPAAR SPACA1 SPACA3 SPACA4 SPACA5 SPACA6 SPACA6-AS1 SPACA9 SPACDR SPAG1 SPAG16 SPAG17 SPAG4 SPAG5 SPAG6 SPAG7 SPAG8 SPAG9
SPANXN1 SPARC SPARCL1 SPART SPART-AS1 SPAST SPATA1 SPATA12 SPATA13 SPATA13-AS1 SPATA16 SPATA17 SPATA17-AS1 SPATA18 SPATA19 SPATA2 SPATA20 SPATA22 SPATA24 SPATA2L SPATA3 SPATA3-AS1 SPATA31B1P SPATA31E1 SPATA31G1
SPATA31J1 SPATA32 SPATA33 SPATA4 SPATA41 SPATA6 SPATA6L SPATA7 SPATA8-AS1 SPATC1 SPATC1L SPATS1 SPATS2 SPATS2L SPC24 SPC25 SPCS1 SPCS2 SPCS3 SPCS3-AS1 SPDEF SPDL1 SPDYA SPDYC SPDYE4
SPECC1 SPECC1-DT SPECC1L SPECC1L-ADORA2A SPECC1P2 SPEF1 SPEF2 SPEG SPEM1 SPEM2 SPEN SPEN-AS1 SPESP1 SPG11 SPG21 SPHK1 SPHK2 SPHKAP SPI1 SPIB SPICE1 SPICP3 SPIDR SPIN1 SPIN2A
SPIN2B SPIN2P1 SPIN3 SPIN4 SPINDOC SPINK13 SPINK2 SPINK4 SPINK5 SPINT1 SPINT1-AS1 SPINT2 SPINT3 SPIRE1 SPIRE2 SPMAP1 SPMAP2 SPMAP2L SPMIP1 SPMIP10 SPMIP2 SPMIP4 SPMIP5 SPMIP6 SPMIP8
SPMIP9 SPN SPNS1 SPNS2 SPNS3 SPO11 SPOCD1 SPOCK1 SPOCK2 SPOCK3 SPON1 SPON2 SPOP SPOPL SPOUT1 SPP1 SPPL2A SPPL2B SPPL3 SPR SPRED1 SPRED2 SPRED3 SPRING1 SPRN
SPRR1B SPRR2D SPRR4 SPRTN SPRY1 SPRY2 SPRY3 SPRY4 SPRYD3 SPRYD4 SPRYD7 SPRYD7P1 SPSB1 SPSB3 SPSB4 SPTA1 SPTAN1 SPTB SPTBN1 SPTBN2 SPTBN4 SPTBN5 SPTLC1 SPTLC2 SPTLC3
SPTSSA SPTSSB SPTY2D1 SPX SQLE SQLE-DT SQOR SQSTM1 SRA1 SRARP SRBD1 SRC SRCAP SRCAP-AS1 SRCIN1 SRD5A1 SRD5A2 SRD5A3 SRD5A3-AS1 SREBF1 SREBF2 SREK1 SREK1IP1 SRF SRFBP1
SRGAP1 SRGAP2 SRGAP2B SRGAP2C SRGAP3 SRGN SRI SRL SRM SRMS SRP14 SRP14-DT SRP19 SRP54 SRP68 SRP72 SRP72P1 SRP72P2 SRP9 SRPK1 SRPK2 SRPK2P1 SRPK3 SRPRA SRPRB
SRPX SRPX2 SRR SRRD SRRM1 SRRM2 SRRM2-AS1 SRRM3 SRRM4 SRRM5 SRRT SRSF1 SRSF10 SRSF11 SRSF12 SRSF2 SRSF3 SRSF4 SRSF5 SRSF6 SRSF7 SRSF8 SRSF8CP SRSF9 SRXN1
SS18 SS18L1 SS18L2 SSB SSBL5P SSBP1 SSBP2 SSBP3 SSBP3P5 SSBP3P6 SSBP4 SSC4D SSC5D SSH1 SSH2 SSH3 SSNA1 SSPN SSPN-AS1 SSPOP SSR1 SSR1P2 SSR2 SSR3 SSR4
SSR4P1 SSRP1 SST SSTR2 SSTR3 SSTR4 SSTR5 SSTR5-AS1 SSU72 SSU72-AS1 SSU72P1 SSUH2 SSX2IP ST13 ST13P12 ST13P15 ST13P17 ST13P19 ST13P20 ST13P4 ST14 ST18 ST18-AS3 ST20 ST20-MTHFS
ST3GAL1 ST3GAL2 ST3GAL3 ST3GAL4 ST3GAL5 ST3GAL6 ST6GAL1 ST6GAL2 ST6GALNAC1 ST6GALNAC2 ST6GALNAC3 ST6GALNAC4 ST6GALNAC4P1 ST6GALNAC5 ST6GALNAC6 ST6GALNAC6-1 ST7-AS1 ST7-AS2 ST7-OT4 ST7L ST8SIA1 ST8SIA2 ST8SIA4 ST8SIA5 ST8SIA5-DT
ST8SIA6 ST8SIA6-AS1 STAB1 STAB2 STAC STAC2 STAC3 STAG1 STAG1-DT STAG2 STAG3 STAG3L1 STAG3L3 STAG3L4 STAG3L5P STAM STAM-DT STAM2 STAMBP STAMBPL1 STAP1 STAP2 STAR STARD10 STARD13
STARD13-AS STARD3 STARD3NL STARD4 STARD4-AS1 STARD5 STARD6 STARD7 STARD8 STARD9 STAT1 STAT2 STAT3 STAT4 STAT4-AS1 STAT5A STAT5B STAT6 STAU1 STAU2 STAU2-AS1 STBD1 STC1 STC2 STEAP1
STEAP1B-AS1 STEAP2 STEAP2-AS1 STEAP3 STEAP4 STEEP1 STIL STIM1 STIM1-AS1 STIM2 STIM2-AS1 STIMATE STIMATE-MUSTN1 STING1 STIP1 STK10 STK11 STK11IP STK16 STK17A STK17B STK24 STK25 STK26 STK3
STK31 STK32A STK32B STK32C STK33 STK35 STK36 STK38 STK38L STK39 STK4 STK4-DT STK40 STKLD1 STMN1 STMN2 STMN3 STMND1 STMP1 STN1 STOM STOML1 STOML2 STON1 STON1-GTF2A1L
STON2 STOX1 STOX2 STPG1 STPG2 STPG3 STPG3-AS1 STPG4 STRA6 STRADA STRADB STRAP STRBP STRIP1 STRIP2 STRN STRN3 STRN4 STT3A STT3A-AS1 STT3B STUB1 STUB1-DT STUM STX10
STX11 STX12 STX16 STX16-NPEPL1 STX17 STX18 STX18-AS1 STX18P1 STX19 STX1A STX1B STX2 STX3 STX4 STX5 STX5-DT STX6 STX7 STX8 STXBP1 STXBP2 STXBP3 STXBP4 STXBP5 STXBP5-AS1
STXBP5L STXBP6 STYK1 STYX STYXL1 STYXL2 SUB1 SUCLA2 SUCLA2-AS1 SUCLG1 SUCLG2 SUCLG2-DT SUCO SUDS3 SUFU SUGCT SUGCT-AS1 SUGP1 SUGP2 SUGT1 SUGT1-DT SUGT1P1 SUGT1P3 SUGT1P4-STRA6LP SUGT1P4-STRA6LP-CCDC180

Factor: ERG (ETS transcription factor ERG)
